Organism: Homo sapiens
Source: DisGeNET, curated associations
Class: Congenital Abnormality

Associated genes (16):
- SMAD6 (SMAD family member 6): score 0.50; CTD, GENOMICS_ENGLAND; 1 papers
- WDR35 (WD repeat domain 35): score 0.40; CTD; 1 papers
- FREM1 (FRAS1 related extracellular matrix 1): score 0.40; CTD; 0 papers
- FGFR1 (fibroblast growth factor receptor 1): score 0.31; CTD; 0 papers
- BMP2 (bone morphogenetic protein 2): score 0.30; CTD; 1 papers
- EFNB1 (ephrin B1): score 0.30; CTD; 1 papers
- ERF (ETS2 repressor factor): score 0.30; CTD; 1 papers
- EZH2 (enhancer of zeste 2 polycomb repressive complex 2 subunit): score 0.30; CTD; 1 papers
- FGFR2 (fibroblast growth factor receptor 2): score 0.30; CTD; 3 papers
- NELL1 (neural EGFL like 1): score 0.30; CTD; 1 papers
- TCF12 (transcription factor 12): score 0.30; CTD; 1 papers
- TWIST1 (twist family bHLH transcription factor 1): score 0.30; CTD; 1 papers
- ZIC1 (Zic family zinc finger 1): score 0.30; CTD; 0 papers
- BBS9 (Bardet-Biedl syndrome 9): score 0.30; CTD; 1 papers
- IFT122 (intraflagellar transport 122): score 0.30; CTD; 1 papers
- ALX4 (ALX homeobox 4): score 0.30; CTD; 0 papers

Disease: Metopic synostosis
UMLS: C1860819
